GO term: steroid Delta-isomerase activity
Species: Dictyostelium discoideum
Database: Gene Ontology annotations
Description: Catalysis of the reaction: a 3-oxo-delta(5)-steroid = a 3-oxo-delta(4)-steroid.
Identifier: GO:0004769
Synonyms: steroid D-isomerase activity
Parent terms: is a intramolecular oxidoreductase activity, transposing C=C bonds
Aspect: molecular function
Evidence codes: IBA biological aspect of ancestor

Genes annotated directly (1):
- ebp (hypothetical protein): enables, IBA
